Norovirus Hu/Norwalk/10163/2009/VNM protein p48 (gene: POL)
Homo sapiens, Enrichr library Virus-Host PPI P-HIPSTer 2020

Set type: human proteins that interact, or are predicted to interact, with a virus or viral protein
Resource: http://phipster.org/

Genes (47):
ARHGEF11, ARHGEF4, ARRB2, BAG3, BRCA1, CD8A, CDK2, CTNNB1, DAAM1, DIAPH1, DOT1L, EGFR, ELAVL1, ENAH, EP300, ESR1, EVL, EZR, FASLG, FBXO11, FMNL1, FN1, GRB2, GSK3B, HSP90AA1,
HSP90AB1, HSPA5, ITGA4, LILRB1, MEX3C, MSN, NPM1, PDE4D, PFAS, SNRPE, SRC, SRPK2, STAT1, STAT3, SUMO2, TARS1, TP53, TRIB3, VARS1, VCAM1, WASF1, YLPM1
